nucleation
Homo sapiens, Harmonizome dataset GeneRIF Biological Term Annotations

Set type: biological term
Association: gene-biological term associations from literature-supported statements describing functions of genes
Measurement: association by literature curation

Genes (67):
AKAP9, TPX2, TACC3, COL1A1, CEP70, CLTC, ACTC1, CPAP, B2M, FNBP1L, NME7, NIN, APOA1, DNM1, ACTR3, NOSTRIN, SST, RAD51, ACTG1, SOD1, ARPC2, SEC23A, CRYGD, MAPT, WASL,
ARR3, ACTA1, NTRK1, GCG, BLOC1S2, ACTRT1, AXIN1, WASF1, CTBP1, S100A6, ELN, ARRB2, CSTB, FTL, BRCA2, PACSIN2, ACTRT2, NUP160, NUP107, RAN, WASH6P, GRK5, NCK1, WAS, NEDD1,
BRCA1, CEP192, APP, AURKA, PLK1, IAPP, FNBP1, CNTROB, DMC1, ACTR2, RAC1, DNM2, FTMT, PCNT, CEMP1, CKAP2, SNCA
